Organism: Homo sapiens
Source: MSigDB 2026.2.Hs, Human Phenotype Ontology

Members (59):
- DONSON (DNA replication fork stabilization factor DONSON)
- CHRNG (cholinergic receptor nicotinic gamma subunit)
- MCTP2 (multiple C2 and transmembrane domain containing 2)
- MAGEL2 (MAGE family member L2)
- HNRNPK (heterogeneous nuclear ribonucleoprotein K)
- NRAS (NRAS proto-oncogene, GTPase)
- TGDS (TDP-glucose 4,6-dehydratase)
- KIF21A (kinesin family member 21A)
- RRAS2 (RAS related 2)
- FOXF1 (forkhead box F1)
- IFT43 (intraflagellar transport 43)
- MESP2 (mesoderm posterior bHLH transcription factor 2)
- CHRND (cholinergic receptor nicotinic delta subunit)
- FOXC2 (forkhead box C2)
- CDC42BPB (CDC42 binding protein kinase beta)
- RRAS (RAS related)
- MAP2K1 (mitogen-activated protein kinase kinase 1)
- CEP55 (centrosomal protein 55)
- MRAS (muscle RAS oncogene homolog)
- TRIP11 (thyroid hormone receptor interactor 11)
- LAMA5 (laminin subunit alpha 5)
- LZTR1 (leucine zipper like post translational regulator 1)
- ESAM (endothelial cell adhesion molecule)
- DOK7 (docking protein 7)
- MYOD1 (myogenic differentiation 1)
- TRAF7 (TNF receptor associated factor 7)
- TUBA1A (tubulin alpha 1a)
- DLL3 (delta like canonical Notch ligand 3)
- MUSK (muscle associated receptor tyrosine kinase)
- TMEM216 (transmembrane protein 216)
- RAF1 (Raf-1 proto-oncogene, serine/threonine kinase)
- FLNA (filamin A)
- CHRNA1 (cholinergic receptor nicotinic alpha 1 subunit)
- SLC18A3 (solute carrier family 18 member A3)
- SOS2 (SOS Ras/Rho guanine nucleotide exchange factor 2)
- BLTP1 (bridge-like lipid transfer protein family member 1)
- HYAL2 (hyaluronidase 2)
- NUP88 (nucleoporin 88)
- BRAF (B-Raf proto-oncogene, serine/threonine kinase)
- ALPK3 (alpha kinase 3)
- RASA2 (RAS p21 protein activator 2)
- PIGS (phosphatidylinositol glycan anchor biosynthesis class S)
- NOTCH3 (notch receptor 3)
- SLC26A2 (solute carrier family 26 member 2)
- GLDN (gliomedin)
- CIROZ (ciliated left-right organizer protein containing ZP-N domains)
- PLXND1 (plexin D1)
- LBR (lamin B receptor)
- CBL (Cbl proto-oncogene)
- RAPSN (receptor associated protein of the synapse)
- ESCO2 (establishment of sister chromatid cohesion N-acetyltransferase 2)
- COL2A1 (collagen type II alpha 1 chain)
- SOS1 (SOS Ras/Rac guanine nucleotide exchange factor 1)
- PTPN11 (protein tyrosine phosphatase non-receptor type 11)
- KRAS (KRas proto-oncogene, GTPase)
- FLVCR2 (FLVCR choline and putative heme transporter 2)
- RIT1 (Ras like without CAAX 1)
- SPRED2 (sprouty related EVH1 domain containing 2)
- WDR35 (WD repeat domain 35)

Gene list: HP_CYSTIC_HYGROMA
Cystic hygroma. A cystic lymphatic lesion of the neck. [https://orcid.org/0000-0002-0736-9199]
Exact source: HP:0000476
